Term: bile duct carcinoma
Species: Homo sapiens
Database: DISEASES (Jensen lab), knowledge channel; confidence from 1 to 5
Description: A bile duct cancer that has material basis in abnormally proliferating cells derives from epithelial cells.
Identifier: DOID:4897
Parent terms: is a carcinoma; is a bile duct cancer
Child terms with annotated genes: bile duct adenocarcinoma (34)

Genes annotated directly: confidence 5, MedlinePlus (34):
- ARAF (A-Raf proto-oncogene, serine/threonine kinase)
- ARID1A (AT-rich interaction domain 1A)
- BAP1 (BRCA1 associated deubiquitinase 1)
- BRAF (B-Raf proto-oncogene, serine/threonine kinase)
- BRCA1 (BRCA1 DNA repair associated)
- BRCA2 (BRCA2 DNA repair associated)
- CDK6 (cyclin dependent kinase 6)
- EGFR (epidermal growth factor receptor)
- ERBB3 (erb-b2 receptor tyrosine kinase 3)
- FGFR2 (fibroblast growth factor receptor 2)
- GNAS (GNAS complex locus)
- IDH1 (isocitrate dehydrogenase (NADP(+)) 1)
- IDH2 (isocitrate dehydrogenase (NADP(+)) 2)
- KMT2C (lysine methyltransferase 2C)
- KRAS (KRas proto-oncogene, GTPase)
- LAMA2 (laminin subunit alpha 2)
- MET (MET proto-oncogene, receptor tyrosine kinase)
- NDC80 (NDC80 kinetochore complex component)
- NF1 (neurofibromin 1)
- NRAS (NRAS proto-oncogene, GTPase)
- PBRM1 (polybromo 1)
- PCDHA13 (protocadherin alpha 13)
- PEG3 (paternally expressed 3)
- PIK3CA (phosphatidylinositol-4,5-bisphosphate 3-kinase catalytic subunit alpha)
- PTEN (phosphatase and tensin homolog)
- PTPN3 (protein tyrosine phosphatase non-receptor type 3)
- RADIL (Rap associating with DIL domain)
- RB1 (RB transcriptional corepressor 1)
- RNF43 (ring finger protein 43)
- ROBO2 (roundabout guidance receptor 2)
- SMAD4 (SMAD family member 4)
- TERT (telomerase reverse transcriptase)
- TP53 (tumor protein p53)
- TSC1 (TSC complex subunit 1)
